Set: P7.pa(WBbt:0006983)
Species: Caenorhabditis elegans
Database: WormEnrichr library Anatomic Associations WormBase 2018
Set type: genes associated with an anatomical structure

Genes (34):
mab-5 mir-84 ceh-20 ddb-1 eor-1 plx-1 smp-1 mir-61 vav-1 dep-1 lin-25 egl-18 let-765 eor-2 eps-8 pop-1 sur-2 cdf-1 cki-2 cwn-2 lin-36 dab-1 sel-2 sys-1 vang-1
lst-5 egl-17 ect-2 lin-12 alx-1 mom-2 daf-12 lin-11 dre-1
